Organism: Saccharomyces cerevisiae
Source: YeastEnrichr library KEGG 2019
Set type: genes taking part in a curated pathway

Genes (27):
GND2 PGI1 GND1 RKI1 SOL4 SOL3 FBP1 PFK2 PRS2 PRS4 PGM1 PRS1 PFK1 PGM2 PRS3 RBK1 TKL2 ZWF1 RPE1 PRM15 TKL1 NQM1 TAL1 SOL2 PRS5
FBA1 SOL1

Gene set: Pentose phosphate pathway
